CHMP3 (Homo sapiens): relations recorded in MSigDB transcription factor motif sets

CHMP3 has its expression controlled by ESR1; IRF7; NRF1; SP1.